# PD181641

Organism: Homo sapiens
Source: Probes & Drugs

Targets (5):
- CA1 (carbonic anhydrase 1): biochemical pActivity 4.99
- CA12 (carbonic anhydrase 12): biochemical pActivity 8.17
- CA14 (carbonic anhydrase 14): biochemical pActivity 7.16
- CA2 (carbonic anhydrase 2): biochemical pActivity 7.09
- CA9 (carbonic anhydrase 9): biochemical pActivity 6.5
